Compound: LDC000067
Species: Homo sapiens
Database: Probes & Drugs

Targets (17):
- CCND1 (cyclin D1): biochemical pActivity 5.03
- CDK5 (cyclin dependent kinase 5): biochemical pActivity 5.3
- CDK1 (cyclin dependent kinase 1): biochemical pActivity 5.26; cellular pActivity 5.4
- MNAT1 (MNAT1 component of CDK activating kinase): biochemical pActivity 4.8
- CCNA1 (cyclin A1): biochemical pActivity 5.61
- ABL2 (ABL proto-oncogene 2, non-receptor tyrosine kinase): biochemical pActivity 5.44
- GSK3A (glycogen synthase kinase 3 alpha): biochemical pActivity 5.84
- CDK9 (cyclin dependent kinase 9): biochemical pActivity 7.36
- CDK7 (cyclin dependent kinase 7): biochemical pActivity 4.8
- MAP4K4 (mitogen-activated protein kinase kinase kinase kinase 4): biochemical pActivity 6.09
- CCNH (cyclin H): biochemical pActivity 4.8
- CDK4 (cyclin dependent kinase 4): biochemical pActivity 5.03
- CDK2 (cyclin dependent kinase 2): biochemical pActivity 5.61
- CDK5R1 (cyclin dependent kinase 5 regulatory subunit 1): biochemical pActivity 5.3
- CCNB1 (cyclin B1): biochemical pActivity 5.26; cellular pActivity 5.4
- CCNA2 (cyclin A2): biochemical pActivity 5.61
- CCNT1 (cyclin T1): biochemical pActivity 7.36
